# acetylglucosaminyltransferase activity

Organism: Macaca mulatta
Source: Gene Ontology annotations
Aspect: molecular function
Evidence codes: IBA biological aspect of ancestor; IEA electronic annotation

Catalysis of the transfer of an N-acetylglucosaminyl residue from UDP-N-acetyl-glucosamine to a sugar.

Genes annotated directly (5):
- EXT2 (exostosin glycosyltransferase 2): contributes to, IEA | enables, IEA
- EXTL1 (exostosin like glycosyltransferase 1): enables, IEA; IBA
- MGAT4A (alpha-1,3-mannosyl-glycoprotein 4-beta-N-acetylglucosaminyltransferase A): enables, IBA; IEA
- MGAT4B (alpha-1,3-mannosyl-glycoprotein 4-beta-N-acetylglucosaminyltransferase B): enables, IBA; IEA
- MGAT4C (MGAT4 family member C): enables, IBA; IEA

Genes annotated directly: enables, IEA (11):
B3GNT3, B3GNT4, B3GNT6, B3GNT7, EXTL3, HEXA, HEXB, MGAT1, MGAT5, POMGNT1, POMGNT2

Genes annotated directly: enables, IBA (9):
GCNT7, MGAT4E, GCNT2, MGAT4F, MGAT4D, GCNT4, EXT1, B3GLCT, GCNT3

Further genes annotated to more specific terms (18):
- B4GAT1 (beta-1,4-glucuronyltransferase 1)
- RFNG (RFNG O-fucosylpeptide 3-beta-N-acetylglucosaminyltransferase)
- B3GNT2 (UDP-GlcNAc:betaGal beta-1,3-N-acetylglucosaminyltransferase 2)
- B3GNT5 (UDP-GlcNAc:betaGal beta-1,3-N-acetylglucosaminyltransferase 5)
- EXTL2 (exostosin like glycosyltransferase 2)
- B3GNT8 (UDP-GlcNAc:betaGal beta-1,3-N-acetylglucosaminyltransferase 8)
- GCNT1 (glucosaminyl (N-acetyl) transferase 1)
- PIGQ (phosphatidylinositol glycan anchor biosynthesis class Q)
- PIGA (phosphatidylinositol glycan anchor biosynthesis class A)
- MGAT3 (beta-1,4-mannosyl-glycoprotein 4-beta-N-acetylglucosaminyltransferase)
- MFNG (MFNG O-fucosylpeptide 3-beta-N-acetylglucosaminyltransferase)
- MGAT5B (alpha-1,6-mannosylglycoprotein 6-beta-N-acetylglucosaminyltransferase B)
- EOGT (EGF domain specific O-linked N-acetylglucosamine transferase)
- MGAT2 (alpha-1,6-mannosyl-glycoprotein 2-beta-N-acetylglucosaminyltransferase)
- LFNG (LFNG O-fucosylpeptide 3-beta-N-acetylglucosaminyltransferase)
- PIGP (phosphatidylinositol glycan anchor biosynthesis class P)
- OGT (O-linked N-acetylglucosamine (GlcNAc) transferase)
- ALG13 (ALG13 UDP-N-acetylglucosaminyltransferase subunit)

Identifier: GO:0008375
Synonyms: GlcNAc transferase activity
Parent terms: is a UDP-glycosyltransferase activity; is a hexosyltransferase activity
Child terms with annotated genes: glucuronyl-galactosyl-proteoglycan 4-alpha-N-acetylglucosaminyltransferase activity (2); alpha-1,3-mannosylglycoprotein 2-beta-N-acetylglucosaminyltransferase activity (2); beta-1,3-galactosyl-O-glycosyl-glycoprotein beta-1,6-N-acetylglucosaminyltransferase activity (2); beta-1,4-mannosylglycoprotein 4-beta-N-acetylglucosaminyltransferase activity (1); N-acetylglucosaminyldiphosphodolichol N-acetylglucosaminyltransferase activity (1); N-acetyllactosaminide beta-1,6-N-acetylglucosaminyltransferase activity (2); alpha-1,3-mannosylglycoprotein 4-beta-N-acetylglucosaminyltransferase activity (2); alpha-1,6-mannosylglycoprotein 2-beta-N-acetylglucosaminyltransferase activity (1); N-acetyllactosaminide beta-1,3-N-acetylglucosaminyltransferase activity (6); phosphatidylinositol N-acetylglucosaminyltransferase activity (3); alpha-1,6-mannosylglycoprotein 6-beta-N-acetylglucosaminyltransferase activity (2); O-fucosylpeptide 3-beta-N-acetylglucosaminyltransferase activity (3); beta-1,3-galactosyl-O-glycosyl-glycoprotein beta-1,3-N-acetylglucosaminyltransferase activity (1); acetylgalactosaminyl-O-glycosyl-glycoprotein beta-1,6-N-acetylglucosaminyltransferase activity (1); lactosylceramide 1,3-N-acetyl-beta-D-glucosaminyltransferase activity (1); glucuronosyl-N-acetylglucosaminyl-proteoglycan 4-alpha-N-acetylglucosaminyltransferase activity (3); protein O-acetylglucosaminyltransferase activity (3)
